GO term: isopentenyl diphosphate biosynthetic process, mevalonate pathway
Species: Nakaseomyces glabratus CBS 138
Database: Gene Ontology annotations
Description: The chemical reactions and pathways resulting in the formation of isopentenyl diphosphate, via the intermediate mevalonate. This pathway converts acetate, in the form of acetyl-CoA, to isopentenyl diphosphate (IPP), the fundamental unit in isoprenoid biosynthesis, through a series of mevalonate intermediates.
Identifier: GO:0019287
Synonyms: Ac-MVA pathway; acetate-mevalonate pathway; isopentenyl diphosphate anabolism, mevalonate pathway; isopentenyl diphosphate biosynthetic process via mevalonate; isopentenyl diphosphate formation, mevalonate pathway; isopentenyl diphosphate synthesis, mevalonate pathway
Parent terms: is a acetyl-CoA metabolic process; is a isopentenyl diphosphate biosynthetic process
Aspect: biological process
Evidence codes: IEA electronic annotation

Genes annotated directly (2):
- HMG1 (hydroxymethylglutaryl-CoA reductase (NADPH) HMG1): acts upstream of or within, IEA
- CAGL0C03630g: acts upstream of or within, IEA
